Organism: Homo sapiens
Source: Harmonizome dataset MiRTarBase microRNA Targets
Set type: microRNA
Association: target gene-microRNA associations from low-throughput or high-throughput microRNA targeting studies
Measurement: association by data aggregation

Genes (57):
ZBTB18, PRICKLE3, SH3BP4, ZNF638, PRELID1, SALL2, ZNF689, MTMR3, UBE3B, STMN3, NFE2L2, BMI1, STAG3L2, NUP153, ERO1B, CTC1, KMT2C, WNK1, ZC3H7B, ADAMTS2, PCMT1, KDM4B, CBS, CABLES2, PRDM2,
TKT, URB1, MYH10, TENT4A, UQCR11, CRK, SMG5, HNRNPK, UTP4, PHF10, FOXO1, DPH1, HNRNPUL1, DENR, RANBP2, WRAP53, PTP4A1, CLIC1, SSB, RPL37A, GAPDH, CACUL1, TOB2, ERGIC1, BCL7B,
KIAA0232, RBM33, HIF1A, GRINA, CORO1B, RPS3, COPE

Gene set: hsa-miR-106b-3p
Link: http://mirtarbase.mbc.nctu.edu.tw/php/detail.php?mirtid=MIRT038547
